Organism: Candida albicans SC5314
Source: Gene Ontology annotations
Aspect: molecular function
Evidence codes: IEA electronic annotation

Genes annotated directly (1):
- TRM1 (tRNA (guanine26-N2)-dimethyltransferase): enables, IEA

GO term: tRNA (guanine(10)-N2)-methyltransferase activity
Catalysis of the reaction: guanosine(10) in tRNA + S-adenosyl-L-methionine = H+ + N(2)-methylguanosine(10) in tRNA + S-adenosyl-L-homocysteine.
Identifier: GO:0160102
Synonyms: tRNA (guanine(10)-N(2))-methyltransferase activity; tRNA (guanosine(10)-N(2))-methyltransferase activity
Parent terms: is a N-methyltransferase activity; is a tRNA (guanine) methyltransferase activity
